early endosome
Macaca mulatta, Gene Ontology annotations

A membrane-bounded organelle that receives incoming material from primary endocytic vesicles that have been generated by clathrin-dependent and clathrin-independent endocytosis; vesicles fuse with the early endosome to deliver cargo for sorting into recycling or degradation pathways.

Identifier: GO:0005769
Parent terms: is a endosome
Child terms with annotated genes: early endosome membrane (172); postsynaptic early endosome (5)
Aspect: cellular component
Evidence codes: IBA biological aspect of ancestor; IEA electronic annotation; ISS sequence or structural similarity

Genes annotated directly (9):
- APP (amyloid beta precursor protein): located in, IEA; ISS | is active in, IBA | part of, ISS
- LRP6 (LDL receptor related protein 6): located in, IEA | colocalizes with, IEA
- MAPKAP1 (MAPK associated protein 1): is active in, IEA
- MLC1 (modulator of VRAC current 1): located in, ISS
- SNX30 (sorting nexin family member 30): is active in, IBA; IEA
- SNX4 (sorting nexin 4): is active in, IEA
- SNX7 (sorting nexin 7): is active in, IBA; IEA
- TICAM1 (TIR domain containing adaptor molecule 1): is active in, IEA
- TLR3 (toll like receptor 3): located in, IEA | is active in, IEA

Genes annotated directly: located in, IEA (165):
DYSF STX7 SH3GL3 SLC9A6 TMEM127 PRDX3 TFRC FGD2 RBSN STEAP2 PTP4A2 KDR PLD4 TRIM3 TSG101 VPS26A NOX1 GATD1 AP4M1 VPS33B CLN3 DBNL SLC9A9 DERL1 SERPINB1
TLR4 AGER ATP11C SNX3 HAVCR2 MAPK1 USP8 MAP2K2 FERRY3 DNER ARAP1 SNX6 FLOT1 ACKR2 LMTK2 CYTIP MVB12B TRIM27 TRAK1 CNTNAP2 NISCH ANKFY1 TBCK RABEP1 BLTP3B
TOM1 TICAM2 EPHA3 VPS33A CRYZL1 RASEF NOC4L MYO1D RIN3 SLC5A1 MYO1B SLC11A2 RABGAP1L APOA5 TMEM230 VIPAS39 FKBP15 NTRK2 PLEKHA3 VPS11 PLEKHA8 ST8SIA2 VPS16 APBB2 ANXA2
NTRK1 SNX5 F2RL1 MIB2 EHD1 ARRDC4 OCRL VAMP8 MAP2K1 RNF11 WASF2 LIPG KIAA0319 SLC30A10 ATP6V0D1 ERBB2 SGK3 CORO1A UBE2D4 STX8 MAPK3 PTPN23 LRP1 ZFYVE26 VPS28
RABGEF1 MMGT1 KIFC1 ASTN2 GGA1 ECPAS SORL1 PTP4A1 VPS18 BACE1 PICALM ARFGAP3 RAB38 ANKRD13B COMMD1 SH3GL2 ANGPTL3 ZFYVE16 ATP11B MME SNX32 TBC1D2B ATP11A HYAL3 LOC695887
NF2 HTT ARRDC3 HFE SORT1 SAMD9L LAMP3 STX6 ACKR1 VPS26B NUMB VPS35 APPL1 VCAM1 LAPTM4B CLCN3 TM9SF4 UVRAG SLC35D3 WLS SLC9A3 KCNQ1 IGF2R TGFBRAP1 DERL2
SNX12 ATP9A SNX1 VPS41 EPHA4 ZFYVE9 F2R PHB1 GPR107 PTP4A3 PACSIN2 RABEP2 WASHC5 ALS2 NIPA1

Genes annotated directly: located in, IEA | is active in, IBA (10):
EEA1, LDLR, PPP1R21, RAB22A, RPS6KC1, SNX17, SNX27, USP10, WASHC1, WDFY2

Genes annotated directly: is active in, IBA | located in, IEA (24):
- PHETA2 (PH domain containing endocytic trafficking adaptor 2)
- LDLRAP1 (low density lipoprotein receptor adaptor protein 1)
- ENTR1 (endosome associated trafficking regulator 1)
- TMEM108 (transmembrane protein 108)
- WDFY1 (WD repeat and FYVE domain containing 1)
- ANKRD27 (ankyrin repeat domain 27)
- PTPN1 (protein tyrosine phosphatase non-receptor type 1)
- LOC114675039 (40-kDa huntingtin-associated protein-like)
- PLEKHF2 (pleckstrin homology and FYVE domain containing 2)
- WIPF3 (WAS/WASL interacting protein family member 3)
- RAB31 (RAB31, member RAS oncogene family)
- CD22 (CD22 molecule)
- PARM1 (prostate androgen-regulated mucin-like protein 1)
- CLN6 (CLN6 transmembrane ER protein)
- INPP5F (inositol polyphosphate-5-phosphatase F)
- TBC1D16 (TBC1 domain family member 16)
- MGRN1 (mahogunin ring finger 1)
- TF (transferrin)
- SNX13 (sorting nexin 13)
- F7A2P7
- HGS (hepatocyte growth factor-regulated tyrosine kinase substrate)
- F7H478
- SNX16 (sorting nexin 16)
- VPS8 (VPS8 subunit of CORVET complex)

Genes annotated directly: located in, IEA; ISS (6):
- CXCR4 (C-X-C motif chemokine receptor 4)
- ADRB2 (adrenoceptor beta 2)
- GPER1 (G protein-coupled estrogen receptor 1)
- CFTR (CF transmembrane conductance regulator)
- ADRB1 (adrenoceptor beta 1)
- PCSK9 (proprotein convertase subtilisin/kexin type 9)

Genes annotated directly: is active in, IBA (20):
- EHD2 (EH domain containing 2)
- LOC708053 (amine oxidase [copper-containing] 3)
- SIGLEC1 (sialic acid binding Ig like lectin 1)
- LTF (lactotransferrin)
- RAB20 (RAB20, member RAS oncogene family)
- LOC719082 (WASH complex subunit 2A)
- RAB11FIP5 (RAB11 family interacting protein 5)
- RAB5A (RAB5A, member RAS oncogene family)
- ATP6V0D2 (ATPase H+ transporting V0 subunit d2)
- NSG1 (neuronal vesicle trafficking associated 1)
- MELTF (melanotransferrin)
- SNX31 (sorting nexin 31)
- NEURL1B (neuralized E3 ubiquitin protein ligase 1B)
- A0A5F7ZJN7
- NEURL3 (neuralized E3 ubiquitin protein ligase 3)
- C6H5orf47 (chromosome 6 C5orf47 homolog)
- EHD4 (EH domain containing 4)
- PLEKHF1 (pleckstrin homology and FYVE domain containing 1)
- EHD3 (EH domain containing 3)
- RAB5B (RAB5B, member RAS oncogene family)

Genes annotated directly: colocalizes with, IEA (4):
DTX3L, FZD5, ITCH, MYO5A

Further genes annotated to more specific terms (123):
A0A5F8A6E2, A0A5F8AGU7, ABCA7, ABCB6, APPL2, ARF6, ARL8B, ATG9A, ATP13A3, ATP7A, BOK, CD274, CDC50A, CLIP3, CLVS1, CLVS2, CMTM6, DAGLA, DNAJC13, DOP1B, EGFR, ENTREP1, EPHA8, EPHB1, EPS15,
FCMR, GGA2, GGA3, GPNMB, GPR65, GRIPAP1, H9H2Y6, HPS6, INPP4A, INPP5B, KCNH1, KIF16B, LAMP5, LDLRAD4, LOC100426197, LOC106995452, LOC106996081, LOC106996676, LOC694372, LOC714964, LOC715737, LOC719702, LOC720132, LOC720309, LOC720351,
LOC721575, LOC722711, LOC723473, MAMU-A, MAMU-A3, MAMU-AG, MAMU-B, MAMU-B18, MAMU-E, MAMU-F, MAMU-I, MARCHF1, MARCHF3, MARCHF8, MIER2, MON2, MR1, MTMR2, NAPEPLD, NEU3, OR51E2, OSBPL6, PDLIM4, PI4K2A, PI4K2B,
PIKFYVE, PLA2G4E, PLD3, PLPP2, PMEPA1, PML, PSEN1, RAB14, RAB21, RAB44, RAB4A, RAB4B, RAB5C, RAC1, RCC2, RUFY1, SH3GL1, SLC15A4, SLC1A1, SLC31A1, SLC39A14, SLC5A7, SNX19, SNX2, SNX20,
SNX21, SNX8, SORCS2, SPHK1, STAM, STAM2, STX12, SYNDIG1, TECPR1, TLR9, TMEM163, TMEM184A, TMEM207, TMEM63A, TMEM63B, TMEM9B, TPCN1, UBXN6, VTI1B, WDR81, WDR91, WIPI1, ZFYVE28
